Organism: Mus musculus
Source: miEAA, GO Annotations indirect mature

microRNAs (7):
- mmu-miR-129-5p
- mmu-miR-30c-5p
- mmu-miR-3088-3p
- mmu-miR-30e-5p
- mmu-miR-433-3p
- mmu-miR-30a-5p
- mmu-miR-5101

microRNA set: positive regulation of prolactin secretion (GO:1902722)
